Cell type: Endothelial cell, Lymph node, Vascular Tumour
Species: Homo sapiens
Database: CellMarker 2.0
Cell Ontology: CL:0000115
Papers: Growth hormone in vascular pathology: neovascularization and expression of receptors is associated with cellular proliferation. Anticancer research 2008 (PMID 18225592)
Tissue: Lymph node
Condition: Vascular Tumour

Marker genes (1):
- PECAM1 (platelet and endothelial cell adhesion molecule 1): reported as CD31; experiment (PMID 18225592)
